Organism: Mus musculus
Source: MouseCyc, ConsensusPathDB

Genes (7):
Aldh1a7, Aldh2, Aldh7a1, Maob, Maoa, Aldh3a2, Aldh9a1

Pathway: putrescine degradation III
